Relations of Homo sapiens LRRC59 in MSigDB transcription factor motif sets, through Pathway Commons

LRRC59 has its expression controlled by ARNT; ATF6; E4F1; GABPA; GABPB2; MAX; MYC; MYCN; NF1; PAX3; XBP1.